Organism: Drosophila melanogaster
Source: Gene Ontology annotations
Aspect: biological process
Evidence codes: IBA biological aspect of ancestor; IEA electronic annotation; IGI genetic interaction; IMP mutant phenotype

Genes annotated directly (3):
- SCCRO (Squamous cell carcinoma-related oncogene): involved in, IMP PMID:26792857; IBA; IEA
- SCCRO3 (Squamous cell carcinoma-related oncogene 3): involved in, IGI with SCCRO PMID:26792857; IBA; IEA
- SCCRO4 (Squamous cell carcinoma-related oncogene 4): involved in, IBA

GO term: positive regulation of protein neddylation
Any process that activates or increases the frequency, rate or extent of protein neddylation.
Identifier: GO:2000436
Synonyms: positive regulation of RUB1-protein conjugation
Parent terms: is a positive regulation of protein modification by small protein conjugation or removal; is a regulation of protein neddylation
Regulates: positively regulates protein neddylation
